positive regulation of mitotic nuclear division
Homo sapiens, Gene Ontology annotations

Any process that activates or increases the frequency, rate or extent of mitosis.

Identifier: GO:0045840
Synonyms: positive regulation of mitosis; up regulation of mitosis; up-regulation of mitosis; upregulation of mitosis
Parent terms: is a regulation of mitotic nuclear division; is a positive regulation of nuclear division; is a positive regulation of cell cycle process
Regulates: positively regulates mitotic nuclear division
Child terms with annotated genes: positive regulation of mitotic metaphase/anaphase transition (18)
Aspect: biological process
Evidence codes: IBA biological aspect of ancestor; IDA direct assay; IEA electronic annotation; IMP mutant phenotype; ISS sequence or structural similarity; TAS traceable author statement

Genes annotated directly (24):
- AURKA (aurora kinase A): involved in, TAS PMID:19774610
- BTC (betacellulin): involved in, IBA; IEA
- CD28 (CD28 molecule): involved in, IDA PMID:3159820
- DMRT1 (doublesex and mab-3 related transcription factor 1): involved in, ISS; IEA
- DRD3 (dopamine receptor D3): involved in, ISS
- EDN1 (endothelin 1): involved in, IDA PMID:10770212
- EDN3 (endothelin 3): involved in, IDA PMID:10770212
- EGF (epidermal growth factor): involved in, IDA PMID:15611079
- EPGN (epithelial mitogen): involved in, IDA PMID:15611079; IBA
- EREG (epiregulin): involved in, ISS; IBA; IEA; ISS PMID:9990076
- IGF1 (insulin like growth factor 1): involved in, IDA PMID:10644978; IDA PMID:7188854
- IGF2 (insulin like growth factor 2): involved in, IDA PMID:11500939; IBA
- IL1A (interleukin 1 alpha): involved in, IMP PMID:2989698
- IL1B (interleukin 1 beta): involved in, IMP PMID:2989698
- INS (insulin): involved in, IDA PMID:10644978; IDA PMID:11500939
- INSR (insulin receptor): involved in, IMP PMID:11500939
- LRP5 (LDL receptor related protein 5): involved in, IDA PMID:9790987
- NUP62 (nucleoporin 62): involved in, IMP PMID:24107630
- NUSAP1 (nucleolar and spindle associated protein 1): acts upstream of or within, IDA PMID:12963707
- PDGFB (platelet derived growth factor subunit B): involved in, IDA PMID:10644978; IDA PMID:10734101; IDA PMID:17942966
- PDGFRB (platelet derived growth factor receptor beta): involved in, ISS; IEA
- PHIP (PHIP subunit of CUL4-Ring ligase complex): involved in, ISS
- TGFA (transforming growth factor alpha): involved in, IBA
- TNF (tumor necrosis factor): involved in, IEA

Further genes annotated to more specific terms (18):
ANAPC5, SKA3, PLK1, UBE2C, MAD2L1BP, CDC23, CDC20, RB1, ANAPC11, MAD1L1, ANAPC7, PRAP1, DLGAP5, ESPL1, NSMCE2, SKA1, CDC16, CUL3
